Organism: Aspergillus nidulans FGSC A4
Source: Gene Ontology annotations
Aspect: cellular component
Evidence codes: IBA biological aspect of ancestor

Genes annotated directly (1):
- ANIA_04615 (protein surG): is active in, IBA

GO term: plasma membrane raft
A membrane raft that is part of the plasma membrane.
Identifier: GO:0044853
Parent terms: is a membrane raft; is a plasma membrane region
